Organism: Mus musculus
Source: Mouse Genome Informatics, Mammalian Phenotype annotations of single-gene genotypes
Further genes annotated only to more specific terms: 378

Genes whose perturbation gives this phenotype (191):
- Ifitm1: Ifitm1<tm1.1Ieg>/Ifitm1<tm1.1Ieg> PMID:23115618
- Notch1: Notch1<tm2Pst>/Notch1<tm2Pst> PMID:18227520
- Gimap5: Gimap5<tm1Wlr>/Gimap5<tm1Wlr> PMID:18796632; Gimap5<tm1Yout>/Gimap5<tm1Yout> PMID:24510501
- Dclre1c: Dclre1c<m1Btlr>/Dclre1c<m1Btlr>; Dclre1c<M2Btlr>/Dclre1c<M2Btlr>; Dclre1c<m3Btlr>/Dclre1c<m3Btlr>
- Rnf8: Rnf8<Gt(RRR260)Byg>/Rnf8<Gt(RRR260)Byg> PMID:20385750; Rnf8<Gt(AS0574)Wtsi>/Rnf8<Gt(AS0574)Wtsi> PMID:20385750
- Abcg8: Abcg8<tm1b(KOMP)Wtsi>/Abcg8<tm1b(KOMP)Wtsi>
- Il7r: Il7r<tm1Imx>/Il7r<tm1Imx> PMID:7964471; Il7r<tm1Iku>/Il7r<tm1Iku> PMID:8692964
- Rac2: Rac2<em1Shl>/Rac2<+> PMID:30723080
- Rasa3 (RAS p21 protein activator 3): Rasa3<scat>/Rasa3<scat> PMID:22773809
- Sema5b: Sema5b<tm1a(EUCOMM)Wtsi>/Sema5b<tm1a(EUCOMM)Wtsi>
- Nfe2l2: Nfe2l2<tm1Mym>/Nfe2l2<tm1Mym> PMID:11576348
- Dck: Dck<tm1.1Radu>/Dck<tm1.1Radu> PMID:20080663
- Ccr7: Ccr7<tm1Rfor>/Ccr7<tm1Rfor> PMID:10520991
- Rigi: Rigi<tm1Zgwg>/Rigi<tm1Zgwg> PMID:17893708
- Cd79a: Cd79a<tm5.1Cgn>/Cd79a<tm5.1Cgn> PMID:17420268
- Irf8: Irf8<tm1Hor>/Irf8<tm1Hor> PMID:8861914
- Tpp2: Tpp2<tm1.1Gnie>/Tpp2<tm1.1Gnie> PMID:18362329
- Icos (inducible T cell co-stimulator): Icos<tm1Flv>/Icos<tm1Flv> PMID:18292537
- Mrc1: Mrc1<tm1Mnz>/Mrc1<tm1Mnz> PMID:23319563
- H2ax: H2ax<tm1Nus>/H2ax<tm1Nus> PMID:11934988
- Parvb: Parvb<tm1a(EUCOMM)Wtsi>/Parvb<tm1a(EUCOMM)Wtsi>
- Sgpl1: Sgpl1<Gt(OST58278)Lex>/Sgpl1<Gt(OST58278)Lex> PMID:19119317; Sgpl1<tm1(SGPL1)Lex>/Sgpl1<tm1(SGPL1)Lex> PMID:19119317; Sgpl1<Gt(OST58278)Lex>/Sgpl1<tm1(SGPL1)Lex> PMID:19119317
- Mdm2: Mdm2<tm1Bay>/Mdm2<tm1Mep> PMID:12509446
- Diaph1 (diaphanous related formin 1): Diaph1<tm1.1Sna>/Diaph1<tm1.1Sna> PMID:17682067
- Sppl2a: Sppl2a<tm1Basc>/Sppl2a<tm1Basc> PMID:23267015
- Cd47: Cd47<tm1Fpl>/Cd47<tm1Fpl> PMID:8864123
- Asah1: Asah1<tm1.2Geno>/Asah1<tm1.2Geno> PMID:29908121
- Ccr9: Ccr9<tm1.1Mal>/Ccr9<tm1.1Mal> PMID:11675330
- Abl1: Abl1<tm1Mlg>/Abl1<tm1Mlg> PMID:2065352
- Gfi1: Gfi1<tm1Tmo>/Gfi1<tm1Tmo> PMID:11810106
- Pclaf (PCNA clamp associated factor): Pclaf<tm1a(EUCOMM)Wtsi>/Pclaf<tm1a(EUCOMM)Wtsi>
- Itga6: Itga6<tm1Son>/Itga6<tm1Son> PMID:9763436
- Fbxo7: Fbxo7<tm1a(EUCOMM)Wtsi>/Fbxo7<tm1a(EUCOMM)Wtsi> PMID:30840666
- Themis: Themis<m2Btlr>/Themis<m2Btlr>
- Sema4d: Sema4d<tm1Kik>/Sema4d<tm1Kik> PMID:11114376
- Itga4: Itga4<tm1Mshi>/Itga4<tm1Mshi> PMID:18809756
- Zfp574: Zfp574<em1Btlr>/Zfp574<em1Btlr> PMID:39047044
- Myc: Myc<tm1Lbox>/Myc<tm1Lbox> PMID:15687498
- Arid4a: Arid4a<tm1Alb>/Arid4a<tm1Alb> PMID:18728284
- Atp11c: Atp11c<ambr>/Y PMID:21423173
- Ptpn2: Ptpn2<tm1Mtr>/Ptpn2<tm1Mtr> PMID:22590589
- Tespa1: Tespa1<tm1Smoc>/Tespa1<tm1Smoc> PMID:22561606
- Rag2: Rag1/Rag2<tm1Mnz>/Rag1/Rag2<tm1Mnz> PMID:15021880
- Lrrc8a: Lrrc8a<tm1.1Geha>/Lrrc8a<tm1.1Geha> PMID:24752297
- Il6: Il6<tm1Kopf>/Il6<tm1Kopf> PMID:8127368
- Stk4: Stk4<tm1.1Kina>/Stk4<tm1.1Kina> PMID:19339990; Stk4<tm1Dlim>/Stk4<tm1Dlim> PMID:19786569; Stk4<m1Btlr>/Stk4<m1Btlr>; 2 more
- Ikbkb: Ikbkb<em1Macc>/Ikbkb<em1Macc> PMID:30337470; Ikbkb<em1Macc>/Ikbkb<+> PMID:30337470
- Ociad1: Ociad1<tm1.1Msin>/Ociad1<tm1.1Msin> PMID:30952670
- Gon4l: Gon4l<justy>/Gon4l<justy> PMID:20530203
- Arhgdib: Arhgdib<tm1Miyo>/Arhgdib<tm1Miyo> PMID:17142749
- Socs4: Socs4<m1Nch>/Socs4<m1Nch> PMID:24809749
- Ruvbl2: Ruvbl2<M1Btlr>/Ruvbl2<+> PMID:22761313
- Psmb10: Psmb10<Tub6>/Psmb10<+> PMID:29654304; Psmb10<Tub6>/Psmb10<Tub6> PMID:29654304; Psmb10<tm1Mgro>/Psmb10<Tub6> PMID:29654304
- Asxl1 (ASXL transcriptional regulator 1): Asxl1<tm1Bc>/Asxl1<tm1Bc> PMID:19861679
- Jak3: Jak3<bfy>/Jak3<bfy>; Jak3<m1Btlr>/Jak3<m1Btlr>; Jak3<m3Btlr>/Jak3<m3Btlr>; 1 more
- Lrfn2: Lrfn2<Tg(CD2-Myb/en)5Kmw>/Lrfn2<+> PMID:7926766; Lrfn2<Tg(CD2-Myb/en)5Kmw>/Lrfn2<Tg(CD2-Myb/en)5Kmw> PMID:7926766
- Rras2: Rras2<Gt(OST361011)Lex>/Rras2<Gt(OST361011)Lex> PMID:19561613; Rras2<Gt(OST361011)Lex>/Rras2<+> PMID:19561613
- Xrcc5: Xrcc5<m1Btlr>/Xrcc5<m1Btlr>
- Spns2: Spns2<tm1a(KOMP)Wtsi>/Spns2<tm1a(KOMP)Wtsi> PMID:24652767
- Trbv14: Trbv14<tm1Che>/Trbv14<tm1Che> PMID:15282302; Trbv14<tm2Che>/Trbv14<tm2Che> PMID:15282302
- Casp8: Casp8<m1Btlr>/Casp8<m1Btlr>
- Xrcc6: Xrcc6<avon>/Xrcc6<avon>
- Cyp27b1: Cyp27b1<tm1Dgo>/Cyp27b1<tm1Dgo> PMID:11416220
- Mapk3: Mapk3<tm1Gpg>/Mapk3<tm1Gpg> PMID:10558995
- Grap2: Grap2<tm1Eac>/Grap2<tm1Eac> PMID:15265900
- Irf2: Irf2<tm1Mak>/Irf2<tm1Mak> PMID:8402903
- Scmh1: Scmh1<tm1Yota>/Scmh1<tm1Yota> PMID:23207902
- Brpf1: Brpf1<tm1a(EUCOMM)Wtsi>/Brpf1<+>
- Prkdc: Prkdc<scid>/Prkdc<scid> PMID:7995938; Prkdc<scid>/Prkdc<scid> PMID:8806787; Prkdc<tm1.1Bpcc>/Prkdc<tm1.1Bpcc> PMID:21482716; 2 more
- Rag1: Rag1/Rag2<tm1Mnz>/Rag1/Rag2<tm1Mnz> PMID:15021880; Rag1<m2Btlr>/Rag1<m2Btlr> PMID:22761313
- Nup210: Nup210<tm1b(EUCOMM)Hmgu>/Nup210<tm1b(EUCOMM)Hmgu> PMID:30323813
- Prss50: Prss50<tm1a(EUCOMM)Hmgu>/Prss50<tm1a(EUCOMM)Hmgu>
- Tnf: Lta/Tnf<tm1Eug>/Lta/Tnf<tm1Eug> PMID:8671586
- Pla2g10: Pla2g10<Gt712Lex>/Pla2g10<Gt712Lex> PMID:17403936
- Zap70: Zap70<st>/Zap70<st> PMID:9208839; Zap70<mrtle>/Zap70<mrtle>; Zap70<mur>/Zap70<mur>; 5 more
- Sirpa: Sirpa<tm1Nog>/Sirpa<tm1Nog> PMID:12167615
- Was: Was<tm1Kas>/Was<tm1Kas> PMID:10544204; Was<tm1Sbs>/Was<tm1Sbs> PMID:9697838; Was<tm1Sbs>/Was<tm1Sbs> PMID:19805221; 5 more
- Hr (Hr, lysine demethylase and nuclear receptor corepressor): Hr<hr>/Hr<hr> PMID:310859
- Xbp1: Xbp1<tm1a(EUCOMM)Wtsi>/Xbp1<+>
- Il23a: Il23a<tm1Dnax>/Il23a<tm1Dnax> PMID:23064362
- Mefv: Mefv<tm5.1(MEFV)Chae>/Mefv<tm5.1(MEFV)Chae> PMID:21600797
- Lmbr1l: Lmbr1l<m1Btlr>/Lmbr1l<m1Btlr> PMID:31073040; Lmbr1l<em1Btlr>/Lmbr1l<em1Btlr> PMID:31073040
- Galnt1 (polypeptide N-acetylgalactosaminyltransferase 1): Galnt1<tm1.1Jxm>/Galnt1<tm1.1Jxm> PMID:17923703
- Dkc1: Dkc1<tm1.1Pjma>/Y PMID:21241452
- Rpl22: Rpl22<Gt(GST000137)Lex>/Rpl22<Gt(GST000137)Lex> PMID:17555992; Rpl22<Gt(YHB332)Byg>/Rpl22<Gt(YHB332)Byg> PMID:23990801
- Sytl1: Sytl1<tm1a(KOMP)Wtsi>/Sytl1<tm1a(KOMP)Wtsi> PMID:24652767
- Kmt2e: Kmt2e<tm1.1Hjf>/Kmt2e<tm1.1Hjf> PMID:18952892
- Foxn1: Foxn1<nu-str>/Foxn1<nu-str>; Foxn1<tm1Nrm>/Foxn1<tm1Nrm> PMID:14528302; Foxn1<nu>/Foxn1<nu> PMID:5428870
- Ppp3cb: Ppp3cb<tm1Jmk>/Ppp3cb<tm1Jmk> PMID:12091710
- Tnfrsf1b: Tnfrsf1b<tm1a(EUCOMM)Wtsi>/Tnfrsf1b<tm1a(EUCOMM)Wtsi>
- Lta: Lta<tm1Dch>/Lta<tm1Dch> PMID:8171322; Lta/Tnf<tm1Eug>/Lta/Tnf<tm1Eug> PMID:8671586
- Ccl21a (C-C motif chemokine ligand 21 (serine)): plt/plt PMID:9022021
- Ptprc: Ptprc<tm1Holm>/Ptprc<tm1Holm> PMID:8666928; Ptprc<loc>/Ptprc<loc>; Ptprc<tm1Mak>/Ptprc<tm1Mak> PMID:8334701; 3 more
- m5Hefl: m5Hefl/m5Hefl PMID:17767948
- Paxx: Paxx<em1Spj>/Paxx<em1Spj> PMID:27798842
- Rad50: Rad50<tm2Jpt>/Rad50<tm2Jpt> PMID:12208847
- Mertk: Mertk<tm1Gkm>/Mertk<tm1Gkm> PMID:19251650
- Lbr: Lbr<lym3>/Lbr<lym3> PMID:22105998
- Hrh1 (histamine receptor H1): Hrh1<tm1Wtn>/Hrh1<tm1Wtn> PMID:9989982
- Serf1: Serf1<tm1a(EUCOMM)Hmgu>/Serf1<tm1a(EUCOMM)Hmgu>
- Ikzf1: Ikzf1<m2Btlr>/Ikzf1<m2Btlr>
- Atm: Atm<tm1Awb>/Atm<tm1Awb> PMID:8689683; Atm<tm1Fwa>/Atm<tm1Fwa> PMID:10716718; Atm<tm1.1Mmpl>/Atm<tm1.1Mmpl> PMID:26310626; 4 more
- Arhgef4: Arhgef4<tm1a(KOMP)Wtsi>/Arhgef4<tm1a(KOMP)Wtsi>
- Sharpin: Sharpin<cpdm>/Sharpin<cpdm> PMID:10201907
- Ncf2: Ncf2<tm1a(EUCOMM)Wtsi>/Ncf2<tm1a(EUCOMM)Wtsi>
- Crbn: Crbn<tm1.1Ble>/Crbn<tm1.1Ble> PMID:30064974
- Tcrb: Tcrb<tm2Slek>/Tcrb<tm2Slek> PMID:10850719; Tcrb<tm3Slek>/Tcrb<tm3Slek> PMID:10850719
- Nbn: Nbn<tm1Xu>/Nbn<tm1Xu> PMID:11889050
- Ncaph2: Ncaph2<nes>/Ncaph2<nes> PMID:17640884
- Cog6: Cog6<tm1a(EUCOMM)Wtsi>/Cog6<tm1a(EUCOMM)Wtsi>
- Pcsk1 (proprotein convertase subtilisin/kexin type 1): Pcsk1<tm1Dfs>/Pcsk1<tm1Dfs> PMID:22396549
- Vav1: Vav1<tm2Bbd>/Vav1<tm2Bbd> PMID:19009524; Vav1<m1Btlr>/Vav1<m1Btlr>
- Aldh2: Aldh2<tm1a(EUCOMM)Wtsi>/Aldh2<tm1a(EUCOMM)Wtsi>
- Gper1 (G protein-coupled estrogen receptor 1): Gper1<tm1Dgen>/Gper1<tm1Dgen> PMID:19095739
- Dock2: Dock2<tm1Tsas>/Dock2<tm1Tsas> PMID:18157938; Dock2<m1Btlr>/Dock2<m1Btlr> PMID:22761313; Dock2<m2Btlr>/Dock2<m2Btlr> PMID:22761313; 3 more
- Rorc: Rorc<tm1Amj>/Rorc<tm1Amj> PMID:10963675
- Traj33: Traj33<em#Dig>/Traj33<em#Dig> PMID:31113973
- Klrk1: Klrk1<tm1.1Bpol>/Klrk1<tm1.1Bpol> PMID:19631564
- Ppp1r18: Ppp1r18<em1Mgin>/Ppp1r18<em1Mgin> PMID:35766979; Ppp1r18<em3Mgin>/Ppp1r18<em3Mgin> PMID:35766979
- Zscan10 (zinc finger and SCAN domain containing 10): Zscan10<Gt(285B6)1.1Cmhd>/Zscan10<Gt(285B6)1.1Cmhd> PMID:25111779
- Shcbp1: Shcbp1<tm1d(EUCOMM)Wtsi>/Shcbp1<tm1d(EUCOMM)Wtsi> PMID:25153088
- Il2rg: Il2rg<tm1Cgn>/Il2rg<tm1Cgn> PMID:7831294; Il2rg<tm1Cgn>/Y PMID:7831294; Il2rg<tm1Sug>/Y PMID:8562967
- Acp2: Acp2<tm1a(EUCOMM)Wtsi>/Acp2<tm1a(EUCOMM)Wtsi>
- Bcl2: Bcl2<tm1Sjk>/Bcl2<tm1Sjk> PMID:8402909
- Hax1: Hax1<tm1Jni>/Hax1<tm1Jni> PMID:18288109
- Coro1a: Coro1a<tm1Achn>/Coro1a<tm1Achn> PMID:16902139
- Havcr2: Havcr2<tm1Vlcg>/Havcr2<tm1Vlcg> PMID:24567532
- Magt1: Magt1<Gt(IST13422E1)Tigm>/Y PMID:29581357
- Nlrp1a: Nlrp1a<m1Btlr>/Nlrp1a<m1Btlr>
- Igh-J: Igh-J<tm1.1Lave>/Igh-J<+> PMID:20018688; Igh-J<tm1.1Lave>/Igh-J<tm1.1Lave> PMID:20018688
- Gimap3: Gimap3<tm1.1Yout>/Gimap3<tm1.1Yout> PMID:24510501
- Cxcr2: Cxcr2<tm1a(EUCOMM)Wtsi>/Cxcr2<tm1a(EUCOMM)Wtsi>
- Cd28: Cd28<tm1a(EUCOMM)Hmgu>/Cd28<tm1a(EUCOMM)Hmgu>
- Rasgrp1: Rasgrp1<m2Btlr>/Rasgrp1<m2Btlr>; Rasgrp1<m3Btlr>/Rasgrp1<m3Btlr>
- Ets1: Ets1<tm2Jml>/Ets1<tm2Jml> PMID:9806641
- Bcl11a: Bcl11a<tm1Ngc>/Bcl11a<tm1Ngc> PMID:12717432
- Cxcr4: Cxcr4<tm1.1Bala>/Cxcr4<+> PMID:22438253
- Pnp (purine-nucleoside phosphorylase): Pnp<m2Btlr>/Pnp<m2Btlr>
- Lck: Lck<tm1Mak>/Lck<tm1Mak> PMID:1579166; Lck<tm1Dbs>/Lck<tm1Dbs> PMID:16923964
- Il1r1: Il1r1<tm1Roml>/Il1r1<tm1Roml> PMID:12672065
- Lat: Lat<tm1Les>/Lat<tm1Les> PMID:10204488; Lat<tm2.1Lov>/Lat<tm2.1Lov> PMID:11457888; Lat<tm1Bpay>/Lat<tm1Bpay> PMID:12871507; 2 more
- Prkch: Prkch<tm1.2Gasc>/Prkch<tm1.2Gasc> PMID:22155788
- Trp53bp1: Trp53bp1<Gt(OST94324)Lex>/Trp53bp1<Gt(OST94324)Lex> PMID:12578828
- Serpini2: Serpini2<pq>/Serpini2<pq> PMID:16184191
- Arhgap45: Arhgap45<em1Ciphe>/Arhgap45<em1Ciphe> PMID:33719206
- Elk4: Elk4<tm1Rtr>/Elk4<tm1Rtr> PMID:14770179; Elk4<tm1a(EUCOMM)Wtsi>/Elk4<tm1a(EUCOMM)Wtsi>
- Il7: Il7<hlb368>/Il7<hlb368> PMID:17179092; Il7<tm1.1Mysl>/Il7<tm1.1Mysl> PMID:23657000; Il7<tm1.1Mysl>/Il7<+> PMID:23657000
- Fyn: Fyn<tm1Rmp>/Fyn<tm1Rmp> PMID:8934569
- Zbtb1: Zbtb1<m1Btlr>/Zbtb1<m1Btlr> PMID:22201126
- Nkx2-3: Nkx2-3<tm1Hha>/Nkx2-3<tm1Hha> PMID:10790368
- Mgat2: Mgat2<tm1.1Jxm>/Mgat2<tm1.1Jxm> PMID:11805078
- Relb: Relb<tm1Brv>/Relb<tm1Brv> PMID:7834753; Relb<Tg(H2-K1/GH1)106Bri>/Relb<Tg(H2-K1/GH1)106Bri> PMID:1443055
- Spi1: Spi1<tm1.3Dgt>/Spi1<tm1.3Dgt> PMID:16311598
- Cycs: Cycs<tm1Mak>/Cycs<tm1Mak> PMID:15907471
- Cd4: Cd4<sesh>/Cd4<sesh>
- Lcp2: Lcp2<twm>/Lcp2<twm>; Lcp2<tm1.1Wz>/Lcp2<tm1.1Wz> PMID:19401562
- Tnfsf15: Tnfsf15<tm1Hluo>/Tnfsf15<tm1Hluo> PMID:24140642
- Itgae: Itgae<tm1Cmp>/Itgae<tm1Cmp> PMID:10352281
- Cd8b1: Cd8b1<m2Btlr>/Cd8b1<m2Btlr>
- Arhgdia: Arhgdia<tm1Ytk>/Arhgdia<tm1Ytk> PMID:17142749
- Ccl19 (C-C motif chemokine ligand 19): Ccl19<tm1Cys>/Ccl19<tm1Cys> PMID:17893676
- Ercc6l2 (excision repair cross-complementing rodent repair deficiency, complementation group 6 like 2): Ercc6l2<em1Mengf>/Ercc6l2<em1Mengf> PMID:32355287
- Chst3: Chst3<tm1Tmu>/Chst3<tm1Tmu> PMID:11696535
- Tapbp: Tapbp<tm1Gjh>/Tapbp<tm1Gjh> PMID:10973281
- Rhoh: Rhoh<tm1Daw>/Rhoh<tm1Daw> PMID:17028588; Rhoh<tm1Brak>/Rhoh<tm1Brak> PMID:17119112
- Itk: Itk<tm1Litt>/Itk<tm1Litt> PMID:8777721; Itk<tm1Litt>/Itk<tm1Litt> PMID:19009524
- Zeb1: Zeb1<tm1Yhi>/Zeb1<tm1Yhi> PMID:9126927
- 1700016L21Rik (RIKEN cDNA 1700016L21 gene): 1700016L21Rik<Tg(Itgax-HBEGF/EGFP)57Lan>/0 PMID:23064362
- Kitl: Kitl<tm3.1Pbes>/Kitl<tm3.1Pbes> PMID:19874813
- Ada (adenosine deaminase): Ada<tm1Mw>/Ada<tm1Mw> PMID:7731963
- m4Hefl: m4Hefl/m4Hefl PMID:17767948
- Traf3ip3: Traf3ip3<tm1b(KOMP)Wtsi>/Traf3ip3<tm1b(KOMP)Wtsi> PMID:26195727
- Tcirg1: Tcirg1<tm1Utku>/Tcirg1<tm1Utku> PMID:15294947
- Dock8: Dock8<cpm>/Dock8<cpm> PMID:19898472; Dock8<pri>/Dock8<pri> PMID:19898472; Dock8<cpm>/Dock8<pri> PMID:19898472; 3 more
- Ctla4 (cytotoxic T-lymphocyte-associated protein 4): Ctla4<tm1All>/Ctla4<tm1All> PMID:9256476
- Foxp3: Foxp3<tm3(HBEGF/GFP)Ayr>/Foxp3<tm3(HBEGF/GFP)Ayr> PMID:17136045; Foxp3<tm3Tch>/Foxp3<+> PMID:17273171
- Pgm3: Pgm3<Gt(W037B08)Wrst>/Pgm3<mld1> PMID:17548465
- Rassf2: Rassf2<tm1Dlim>/Rassf2<tm1Dlim> PMID:22227519
- Dicer1: Dicer1<m1Btlr>/Dicer1<m1Btlr>
- Mfsd2b: Mfsd2b<tm1a(KOMP)Wtsi>/Mfsd2b<tm1a(KOMP)Wtsi> PMID:29045386
- Wrnip1: Wrnip1<tm1a(EUCOMM)Wtsi>/Wrnip1<tm1a(EUCOMM)Wtsi>
- Snrnp40: Snrnp40<em1Btlr>/Snrnp40<swp> PMID:31427773
- Flt3: Flt3<tm1Dgg>/Flt3<tm1Dgg> PMID:17936561; Flt3<tm1Dgg>/Flt3<+> PMID:17936561
- Apex2: Apex2<tm1Yun>/Y PMID:15319281
- Pou2af1: Pou2af1<tm1Pjln>/Pou2af1<tm1Pjln> PMID:17568779
- Lyn: Lyn<M3Btlr>/Lyn<M3Btlr>; Lyn<M3Btlr>/Lyn<+>
- Ptcra: Ptcra<tm1.1Shoy>/Ptcra<tm1.1Shoy> PMID:21030681
- Sik3 (SIK family kinase 3): Sik3<tm1a(EUCOMM)Hmgu>/Sik3<tm1a(EUCOMM)Hmgu>
- Apc: Apc<Min>/Apc<+> PMID:20084116
- Tcf7: Tcf7<tm1Cle>/Tcf7<tm1Cle> PMID:7870176; Tcf7<tm1a(EUCOMM)Wtsi>/Tcf7<tm1a(EUCOMM)Wtsi>
- Lama2: Lama2<tm1Stk>/Lama2<tm1Stk> PMID:10792494

Phenotype: decreased T cell number
fewer than normal T cell numbers
Identifier: MP:0005018
Synonyms: decreased T cell count; decreased T-cell count; decreased T-cell number; reduced T cell number; reduced T lymphocyte number; reduced T-cell count
Parent terms: is a decreased lymphocyte cell number; is a abnormal T cell number
Child terms with annotated genes: decreased thymocyte number (125); decreased activated T cell number (8); decreased regulatory T cell number (60); decreased double-negative T cell number (50); decreased double-positive T cell number (110); decreased NK T cell number (78); decreased memory T cell number (58); absent T cells (16); decreased single-positive T cell number (56); decreased gamma-delta T cell number (49); decreased alpha-beta T cell number (310); decreased T-helper cell number (31)
